Organism: Homo sapiens
Source: Harmonizome dataset TargetScan Predicted Nonconserved microRNA Targets
Set type: microRNA
Association: target gene-microRNA associations predicted using nonconserved miRNA seed sequences
Measurement: association by computational motif search

Genes (409):
ATP6V1B1, TMEM59, PRDM1, KIR2DL4, SMCO1, HPS5, VEPH1, MYOF, SOS1, GRAP2, KIR3DL2, KIR3DL3, SEC22C, ABLIM2, ZNF410, KIAA1549L, LDHD, SPOCK3, SYCE1, RGS7BP, GPR158, KIR2DL5A, C16orf82, RAD51B, KIR2DL5B,
SLCO4C1, SH3BP1, HHLA2, PRF1, AQP6, KIR2DS2, THAP12, KIR2DS5, PRRX2, SLC7A7, EXOG, SLC28A2, SYK, NMNAT3, SLC45A2, ARID5B, CLASP1, LOXL3, ADRB1, KIR2DS4, CIBAR2, MXD1, ATF7IP, CCSER2, KIR2DL3,
HK2, PRPH2, ZNF546, HS6ST1, PABIR3, RIPK3, USP3, ADGRG6, GPR62, FCN1, ITSN2, ZDHHC9, VAT1L, CNTLN, TGFB3, NDST2, PDE4DIP, CBLN4, TM2D2, NCCRP1, IER3IP1, ETV5, GFRA3, RAMP1, R3HDM1,
GALNT17, FAF2, OTOR, JOSD1, KRTAP2-1, KLK7, TAF7L, MTMR12, TRAF5, SDS, FLT1, PAXIP1, TNS2, AGPAT2, CTCFL, CREB3L3, BHMT2, ABRAXAS2, FKRP, CIDEC, C19orf53, JMJD8, JMJD6, CLDN10, PTGS2,
BGN, CINP, DECR2, CSMD3, KCNJ4, RAB5C, TMEM40, CDKN2B, TPST2, RELA, CYP1A2, AAK1, FLYWCH1, TGFB1I1, ARSJ, RNF121, GRIA1, TMEM11, MAB21L3, VSX2, USP8, PTGDR, PRPF38A, ADM, CDC50B,
OTOF, WNT5A, RUMY2, TMEM268, NPR1, CLTC, TRAF1, BICD2, CNR1, SFTPB, RUMY4, CHST2, GNA15, EMX2, STK38, RPP25, LTO1, LEPR, DOCK4, RNPEPL1, SERPINB3, OR11A1, OXTR, P2RY1, COPB2,
SERPINB4, MCC, RNF4, C19orf25, CAMKV, RASSF6, SBF1, MARCHF7, TMEM184A, CRLS1, SPATA2L, GCK, CBX3, RBM20, OLFML1, RNF24, TMEM196, MAP6D1, ZSCAN2, CEBPA, RAB6C, VPS26C, KDM4A, LAPTM4B, TMEM45A,
C1orf115, SSBP3, PAX8, BRD8, CMIP, EMILIN3, NBN, RNF146, FBXO40, NCOR1, UCP3, ALS2, EIF2A, NOTCH2NLA, KNCN, PDK2, PRSS22, FMNL2, VRTN, TGIF1, C9orf152, ICOSLG, MTRNR2L6, MSL3, KAT2B,
EMC8, MALT1, MFN2, EBF3, TEAD3, LAYN, SMAD5, RILPL1, CES2, GPATCH4, PAX9, BRPF3, LRRC25, TXNDC15, MRTO4, GEMIN5, C15orf61, ISOC1, ARFIP2, SHISA9, CEP44, AIDA, CARD14, SOX7, SP140,
BRWD3, TLE5, GSE1, MAK, SEM1, ZNF140, TRAPPC1, ASB13, ATP1B2, DGCR8, LUC7L3, SRR, C10orf53, ADAM19, ATP2B1, ACSL5, RIC8B, DUOX1, CD300LB, L3MBTL4, ZNF573, ZNF705D, UBA7, MUC21, KRTAP6-3,
ENDOU, MGAT4B, GRIN2B, SCUBE3, SGSM1, MTRNR2L9, MYO18B, TUBD1, SLC9A1, IARS1, NME4, KIF13A, RGS5, FCRL3, GOLGA4, KIR3DS1, SLC40A1, MAP7D3, DCLRE1B, OGFOD3, TNFSF13B, STRA6, OTUD3, NAA16, MAPKAP1,
NKTR, CACNB2, PARM1, LRRC56, LMO3, ADAMTSL1, ODF2L, KIR2DL2, PTPRT, HAO2, PLEKHH2, IRX2, SNX16, TUBGCP5, PCDH17, KCTD7, RMDN3, PLA2R1, ISX, TMEM63C, KBTBD12, WFDC10A, JPH1, CBX2, TMEM39A,
SRSF12, GRM1, KIR3DL1, INTS6, SPTB, SLC37A3, ZNF576, SLC10A7, KREMEN1, GNL3L, PPP1R1B, PROSER3, GPR68, ZNF654, PLCG1, ICE2, ZNF436, PEX6, JADE1, WFDC10B, UVSSA, PNRC1, SPRED1, RAD52, CAMK2D,
APPBP2, SLC25A29, NLRC3, AMER3, CLIC5, ST18, TMEM182, GATAD2B, EXOSC4, WDR48, RAB6D, COL8A2, REXO1L1P, SETBP1, COBL, ABI3, SELPLG, PLEKHG1, SRD5A2, ZNF467, TRIM35, TSPAN14, TNKS2, DCTN6, AFF2,
FRMD4B, GDAP1, ATP4B, APH1A, THRB, ABHD14B, MYADM, BUD13, RAB31, ERVV-2, AMOTL2, MCAT, ETV3L, M6PR, TLCD1, MMRN1, ZSCAN26, TOR1A, PRR11, TNFRSF1B, SDHC, LENG9, SH2B3, FAM86B1, MAOB,
NUDT9, CTSA, PGAP1, SSH2, OLFM1, COLGALT2, SELE, MEGF10, GJA1, TOLLIP, MED27, RGS4, NCMAP, ARF6, MBL2, INF2, CZIB, GUCD1, TSPAN18, KCNK5, CFTR, FAM86C1P, TMEM8B, NRL, EEF2KMT,
UBL4B, TLR8, CNTNAP1, TREML2, C22orf46P, TCEANC2, KLHDC7A, CRP, BCAS4

Set: hsa-miR-4265
Link: http://www.targetscan.org/cgi-bin/targetscan/vert_70/targetscan.cgi?mirg=hsa-miR-4265
